cerebral cavernous malformation 2
Homo sapiens, GenCC gene-disease validity submissions

Identifier: MONDO:0011304

Genes (1):
- CCM2 (CCM2 scaffold protein): definitive (autosomal dominant, ClinGen) PMID:14624391 PMID:14740320; strong (autosomal dominant, Genomics England PanelApp); strong (autosomal dominant, Labcorp Genetics (formerly Invitae)) PMID:2468908 PMID:14624391; definitive (autosomal dominant, G2P) PMID:17160895 PMID:17211633
